Organism: Mus musculus
Source: miEAA, miRWalk GO mature

microRNAs (45):
mmu-let-7b-5p, mmu-miR-106b-5p, mmu-miR-10a-5p, mmu-miR-122-5p, mmu-miR-124-3p, mmu-mir-132, mmu-miR-132-3p, mmu-miR-136-5p, mmu-miR-149-5p, mmu-miR-15a-5p, mmu-miR-16-5p, mmu-miR-17-5p, mmu-miR-181a-1-3p, mmu-miR-181a-5p, mmu-miR-18a-5p, mmu-miR-190a-5p, mmu-miR-195a-5p, mmu-miR-19b-3p, mmu-miR-20a-5p, mmu-miR-210-3p, mmu-miR-219a-5p, mmu-miR-21a-5p, mmu-miR-221-3p, mmu-miR-223-3p, mmu-miR-24-3p,
mmu-miR-26a-5p, mmu-miR-297a-5p, mmu-miR-29b-3p, mmu-miR-301b-3p, mmu-miR-30e-5p, mmu-miR-324-3p, mmu-miR-340-5p, mmu-miR-34a-5p, mmu-miR-34b-5p, mmu-miR-34c-5p, mmu-miR-362-5p, mmu-miR-425-5p, mmu-miR-449a-5p, mmu-miR-455-3p, mmu-miR-497a-5p, mmu-miR-503-5p, mmu-miR-541-5p, mmu-miR-758-3p, mmu-miR-7b-5p, mmu-miR-9-5p

microRNA set: GO0009791 post embryonic development
